GO term: insulin-responsive compartment
Species: Homo sapiens
Database: Gene Ontology annotations
Description: A small membrane-bounded vesicle that releases its contents by exocytosis in response to insulin stimulation; the contents are enriched in GLUT4, IRAP and VAMP2.
Identifier: GO:0032593
Synonyms: GLUT4 storage compartment
Parent terms: is a secretory granule
Aspect: cellular component
Evidence codes: IBA biological aspect of ancestor; IDA direct assay; IEA electronic annotation; ISS sequence or structural similarity

Genes annotated directly (4):
- RAB10 (RAB10, member RAS oncogene family): located in, IDA PMID:22908308
- RAB4A (RAB4A, member RAS oncogene family): is active in, IBA
- RAB4B (RAB4B, member RAS oncogene family): is active in, IBA | located in, IDA (part of adipocyte) PMID:19590752
- SLC2A4 (solute carrier family 2 member 4): located in, IDA (part of adipocyte) PMID:19590752; ISS; IEA

Genes annotated directly: located in, ISS (4):
- DENND4C (DENN domain containing 4C)
- MYO5A (myosin VA)
- RAB13 (RAB13, member RAS oncogene family)
- EPHA5 (EPH receptor A5)
